Organism: Homo sapiens
Source: Enrichr library DisGeNET
Set type: genes associated with a disease
Resource: https://www.disgenet.org

Genes (11):
- B3GALNT2 (beta-1,3-N-acetylgalactosaminyltransferase 2)
- FKRP (fukutin related protein)
- FKTN (fukutin)
- GPSM2 (G protein signaling modulator 2)
- LAMA1 (laminin subunit alpha 1)
- LARGE1 (LARGE xylosyl- and glucuronyltransferase 1)
- PI4KA (phosphatidylinositol 4-kinase alpha)
- POMGNT1 (protein O-linked mannose N-acetylglucosaminyltransferase 1 (beta 1,2-))
- POMT1 (protein O-mannosyltransferase 1)
- POMT2 (protein O-mannosyltransferase 2)
- RXYLT1 (ribitol xylosyltransferase 1)

Gene set: Cerebellar dysplasia
